GPI mannosyltransferase activity
Candida parapsilosis CDC317, Gene Ontology annotations

Catalysis of the transfer of an alpha-D-mannosyl residue from dolichol-P-mannose to GlcN-acyl-PI bearing 0-3 mannoses during formation of the GPI precursor.

Identifier: GO:0004376
Synonyms: glycolipid mannosyl transferase activity
Parent terms: is a mannosyltransferase activity
Aspect: molecular function
Evidence codes: IEA electronic annotation

Genes annotated directly (2):
- CPAR2_106990 (GPI-anchor transamidase): enables, IEA
- CPAR2_400660 (glycosylphosphatidylinositol-alpha 1,4 mannosyltransferase I): enables, IEA
